# green leaf volatile biosynthetic process

Organism: Arabidopsis thaliana
Source: Gene Ontology annotations
Aspect: biological process
Evidence codes: IGI genetic interaction; IMP mutant phenotype; TAS traceable author statement

The chemical reactions and pathways resulting in the formation of volatile molecules emitted from green plants, such as hexenal, hexenol and hexenyl acetate, from linoleic acid or linolenic acid.

Genes annotated directly (3):
- CHAT (acetyl CoA:(Z)-3-hexen-1-ol acetyltransferase): acts upstream of or within, TAS PMID:17163881
- ELI3-1 (cinnamyl alcohol dehydrogenase 7): acts upstream of or within, IGI with HPL1 PMID:30126866
- LOX2 (lipoxygenase 2): acts upstream of or within, IMP PMID:26991128

Identifier: GO:0010597
Parent terms: is a lipoxygenase pathway
